Organism: Homo sapiens
Source: Enrichr library Rare Diseases AutoRIF ARCHS4 Predictions
Set type: genes associated with a disease
Resource: https://amp.pharm.mssm.edu/geneshot/

Genes (200):
AADACL2, ABCA12, ADAM15, ADGRF4, ADIPOR2, ALOXE3, APH1A, AQP3, ARFGEF2, ARHGEF16, ARHGEF5, ASPRV1, B3GNT3, BLTP2, BPIFC, CALML3, CALML5, CANX, CAPN1, CAPNS2, CBLC, CD2AP, CD9, CDC42BPB, CDC42BPG,
CDH1, CDH17, CDH3, CDHR1, CDKN2B, CDSN, CDX1, CDX2, CERS3, CGN, CLCA1, CLCA2, CLCA4, CLDN7, CLRN3, CLTC, CNOT1, CNOT12, COL17A1, CRYBG2, CTNNA1, CTNND1, CWH43, CYFIP1, DMKN,
DNM2, DSC1, DSC2, DSC3, DSG2, DSP, EIF3A, EIF4G1, ESRP1, ESRP2, ETF1, EVPL, F11R, FAM120A, FAM3D, FCGBP, FERMT1, FHIP1A, FLG, FLG2, FLNB, FUT3, FXYD3, G3BP1, GATAD2A,
GJA1, GJB2, GJB3, GJB5, GJB6, GPA33, GPR15LG, GRHL3, GUCY2C, HK2, HNRNPL, HNRNPU, HNRNPUL1, HR, HSD11B2, HUWE1, IFFO2, IL36RN, IPO7, IRF6, ISX, ITPR3, IVL, JUP, KIAA1671,
KLF5, KLK7, KPLCE, KRT1, KRT14, KRT16, KRT2, KRT6A, KRT6B, KRT6C, KRT77, KRTDAP, LAD1, LCE1C, LCE2B, LCE2C, LCE2D, LGALS4, LGALS7, LGALS7B, LMNB1, LORICRIN, LSR, LYPD3, LYPD8,
MALL, MAOA, MINK1, MISP, MLEC, MST1R, MUC13, MYH14, MYO1D, MYO5B, NAA50, NECTIN1, NHSL3, NOP9, NUP205, NXPE4, PANK3, PERP, PGLYRP3, PHGR1, PKP1, PKP3, PLA2G4F, PLCB3, PLS1,
POF1B, PRKDC, PRPF8, PRR15L, PRSS8, PSAPL1, PTPN11, RAB25, RAD23B, RCC2, S100A14, S100A7, SACK1B, SACK1G, SACK1H, SBSN, SDC1, SDCBP2, SERPINA12, SERPINB12, SERPINB13, SERPINB5, SFN, SLC26A2, SLC26A3,
SLC27A4, SP1, SPINT1, ST14, STK24, STRN, TACSTD2, TCF20, TJP2, TM9SF3, TMBIM1, TMEM54, TP63, TRIM29, TRIP12, TSPAN8, UGT2B17, UPF1, WFDC5, ZDHHC20, ZDHHC5, ZFP91, ZG16, ZNF664, ZNF750

Gene list: Prolerating trichilemmal cyst
